Disease: pontocerebellar hypoplasia
Species: Homo sapiens
Database: GenCC gene-disease validity submissions
Identifier: MONDO:0020135

Genes (4):
- ATOH1 (atonal bHLH transcription factor 1): moderate (autosomal recessive, PanelApp Australia) PMID:35518571
- HEATR5B (HEAT repeat containing 5B): moderate (autosomal recessive, PanelApp Australia) PMID:33824466
- MINPP1 (multiple inositol-polyphosphate phosphatase 1): definitive (autosomal recessive, ClinGen) PMID:10938126 PMID:33168985
- TSEN54 (tRNA splicing endonuclease subunit 54): definitive (autosomal recessive, G2P) PMID:34085948
